Organism: Homo sapiens
Source: TransmiR v3, ChIP-seq

Level 1: binding at a predicted promoter (3):
hsa-mir-10396a hsa-mir-12136 hsa-mir-3648-2

Transcription factor: ALKBH1 (alkB homolog 1, histone H2A dioxygenase)
